Organism: Mus musculus
Source: Mouse Genome Informatics, Mammalian Phenotype annotations of single-gene genotypes

Genes whose perturbation gives this phenotype (1):
- Adam19 (ADAM metallopeptidase domain 19): Adam19<tm1Asf>/Adam19<tm1Asf> PMID:14975714

Phenotype: abnormal aortic valve development
anomaly in the progression of the aortic valve over time, from its formation to the mature structure
Identifier: MP:0031554
Synonyms: abnormal aortic semi-lunar valve development; abnormal aortic semilunar valve development; abnormal left arterial valve development; abnormal left semi-lunar valve development; abnormal left semilunar valve development; abnormal left ventriculoarterial junction development
Parent terms: is a abnormal aortic valve morphology; is a abnormal semilunar valve development
